# mesaxon

Organism: Homo sapiens
Source: Harmonizome dataset COMPARTMENTS Text-mining Protein Localization Evidence Scores
Set type: cellular component
Association: protein-cellular component associations from automated text-mining of biomedical literature
Measurement: association by text-mining

Portion of the ensheathing process (either myelin or non-myelin) where the enveloping lips of the ensheathing cell come together so that their apposed plasma membranes run parallel to each other, separated by a cleft 12 nm wide. (Gene Ontology, GO_0097453)

Genes (38):
- MAG (myelin associated glycoprotein)
- CLDN19 (claudin 19)
- CNTNAP1 (contactin associated protein 1)
- KCNA2 (potassium voltage-gated channel subfamily A member 2)
- EPB41L2 (erythrocyte membrane protein band 4.1 like 2)
- KCNA1 (potassium voltage-gated channel subfamily A member 1)
- KCNAB2 (potassium voltage-gated channel subfamily A regulatory beta subunit 2)
- GJC3 (gap junction protein gamma 3)
- GALC (galactosylceramidase)
- CNP (2',3'-cyclic nucleotide 3' phosphodiesterase)
- MBP (myelin basic protein)
- CNTN6 (contactin 6)
- MAGI2 (membrane associated guanylate kinase, WW and PDZ domain containing 2)
- GAL3ST1 (galactose-3-O-sulfotransferase 1)
- JAM3 (junctional adhesion molecule 3)
- MPDZ (multiple PDZ domain crumbs cell polarity complex component)
- SPTBN4 (spectrin beta, non-erythrocytic 4)
- CDH4 (cadherin 4)
- GJB1 (gap junction protein beta 1)
- MARVELD2 (MARVEL domain containing 2)
- PATJ (PATJ crumbs cell polarity complex component)
- CLDN5 (claudin 5)
- CDH1 (cadherin 1)
- A4GALT (alpha 1,4-galactosyltransferase (P1PK blood group))
- AGAP2 (ArfGAP with GTPase domain, ankyrin repeat and PH domain 2)
- CDH2 (cadherin 2)
- CLDN1 (claudin 1)
- WASL (WASP like actin nucleation promoting factor)
- MYOC (myocilin)
- CLDN7 (claudin 7)
- BCHE (butyrylcholinesterase)
- CNTN2 (contactin 2)
- CLDN3 (claudin 3)
- PMP22 (peripheral myelin protein 22)
- B3GAT1 (beta-1,3-glucuronyltransferase 1)
- TJP2 (tight junction protein 2)
- POLI (DNA polymerase iota)
- TJP1 (tight junction protein 1)
